Organism: Drosophila melanogaster
Source: FlyBase phenotype annotations (phenotypic class, or the anatomical structure affected)

Genes whose perturbation gives this phenotype (2):
- Egfr (Epidermal growth factor receptor): Egfr<f1> PMID:10934021; Egfr<f6> PMID:10934021
- rho (rhomboid): rho<6> PMID:10934021

Further genes annotated to more specific terms (1):
- Pc (Polycomb)

Phenotype: ventral thoracic disc primordium
Primordium of the embryo that will develop into a ventral thoracic (leg) disc.
Identifier: FBbt:00001657
Parent terms: is a imaginal disc primordium; part of embryonic thoracic segment; part of late extended germ band embryo
Child terms with annotated genes: ventral mesothoracic disc primordium (1)
